Curated Gene Ontology annotations of one organism
Evidence codes: ISS sequence or structural similarity

alcohol dehydrogenase (NAD+) activity (molecular function, GO:0004022)
- Adh (Alcohol dehydrogenase): enables, ISS

cytochrome-c oxidase activity (molecular function, GO:0004129)
- mt:CoII (Cytochrome c oxidase subunit 2): enables, ISS

mitochondrial inner membrane (cellular component, GO:0005743)
- mt:CoII: located in, ISS

Organism: Drosophila ambigua
